Gene list: purine nucleotide biosynthetic process (GO:0006164)
Species: Danio rerio
Database: FishEnrichr library GO Biological Process GeneRIF Predicted zscore
Set type: genes predicted for the term from their co-expression with genes already linked to it

Genes (115):
actl6a, anln, apela, arf1, arf5, asb11, asz1, aurka, aurkb, avd, bmp2b, caprin2, ccnb1, ccnd1, ccne1, cdc25b, cdh1, cdk2, cdt1, cenpw, cnot8, cnp, ctcf, ctnna1, ctsba,
cyp11a1.1, cyp26a1, ddx27, ddx39ab, desi2, dhx16, dkc1, dtl, dvl2, eif4ebp3l, elavl1a, epcam, esco2, ezh2, fbl, foxh1, foxi1, gar1, gdf3, gdf9, gsc, gspt1l, hcfc1a, hdac1, hells,
her5, klf17, kri1, larp7, lnx2b, mapk14a, metap2b, mthfd1b, nanog, ncapd2, ncaph, nolc1, nucleolin, pak4, panx1a, pcna, pias4a, pip5k1aa, plk1, plrg1, polr1d, pou5f3, prim1, prmt6, rac1a,
racgap1, rap1aa, rarab, ror2, ruvbl2, ryk, sae1, sall4, sass6, selenoh, sfrp1a, slc16a1b, slc43a1a, smad5, smarca4a, smo, smyd5, snai1a, snu13b, snw1, sox11b, sox19a, sox3, ssrp1a, stm,
tbp, tbx16, tdgf1, tjp3, tmprss4a, tnpo2a, tor1, tp53, ttk, uhrf1, unga, utp25, vgll4l, vox, vrtn
